Organism: Homo sapiens
Source: Harmonizome dataset CCLE Cell Line Gene Mutation Profiles
Set type: cell line
Association: gene-cell line associations by mutation of gene in cell line
Measurement: gene mutation by hybrid capture sequencing

Genes (76):
GRIA3 PCDH15 RECQL4 AKAP12 CDK18 EPHA5 NOS3 MYLK2 AKAP9 MYC MLLT6 PIK3C2A TNNI3K ETV1 NOTCH4 PRKCA WEE2 GUCY2C STK25 CCND3 NR3C1 CDK10 BCL11A PTEN FLT4
CTBP2 PRKCD MAML3 NR1H2 ITPR2 FN1 ALPK1 CHD8 TOE1 PTPRD KRAS MAP3K14 LATS2 KAT6B GLYATL2 CXCL12 KLK7 EIF4E FLI1 EGF EPHA6 MAPK4 COL18A1 CSF1R ILK
NUP214 NCAM1 MAF ADAM17 STK3 TP63 PRKDC C1QTNF12 ABL2 MYT1 NPR1 MAML2 CREB3L2 CACNB2 VEGFC ADAM28 HNF1A PTCH1 STK39 MAPK14 TEC TP53 CASP8 CLTCL1 EIF2AK4
EP300

Gene list: SUDHL10
